mitochondrial DNA depletion syndrome 3
Homo sapiens, DISEASES (Jensen lab), knowledge channel; confidence from 1 to 5

A mitochondrial DNA depletion syndrome that is characterized by onset in infancy of progressive liver failure and neurologic abnormalities, hypoglycemia, and increased lactate in body fluids, and has material basis in autosomal recessive inheritance of homozygous or compound heterozygous mutation in the deoxyguanosine kinase gene on chromosome 2p13.

Identifier: DOID:0080121
Synonyms: mitochondrial DNA depletion syndrome 3 (hepatocerebral type); mitochondrial DNA depletion syndrome 3, hepatocerebral; MTDPS3
Parent terms: is a autosomal recessive disease; is a mitochondrial DNA depletion syndrome; is a hepatic encephalopathy

Genes annotated directly (1):
- DGUOK (deoxyguanosine kinase): confidence 5, MedlinePlus
